Organism: Mus musculus
Source: miEAA, NPInter mature

microRNAs (49):
mmu-miR-106b-5p mmu-miR-1193-3p mmu-miR-1251-5p mmu-miR-129-2-3p mmu-miR-135a-5p mmu-miR-135b-5p mmu-miR-137-3p mmu-miR-142a-3p mmu-miR-143-3p mmu-miR-18a-5p mmu-miR-18b-5p mmu-miR-192-5p mmu-miR-1928 mmu-miR-193a-3p mmu-miR-1961 mmu-miR-196a-5p mmu-miR-196b-5p mmu-miR-215-5p mmu-miR-218-5p mmu-miR-28a-5p mmu-miR-295-3p mmu-miR-296-5p mmu-miR-299a-5p mmu-miR-302d-3p mmu-miR-31-5p
mmu-miR-325-3p mmu-miR-326-3p mmu-miR-330-5p mmu-miR-335-5p mmu-miR-340-5p mmu-miR-344d-3p mmu-miR-344e-3p mmu-miR-374c-5p mmu-miR-379-5p mmu-miR-382-5p mmu-miR-409-3p mmu-miR-410-3p mmu-miR-487b-3p mmu-miR-491-5p mmu-miR-5129-3p mmu-miR-5624-3p mmu-miR-6386 mmu-miR-652-3p mmu-miR-6540-5p mmu-miR-7002-3p mmu-miR-7003-5p mmu-miR-744-5p mmu-miR-876-5p mmu-miR-98-5p

microRNA set: NONMMUG044341
